Disease: Slow decrease in visual acuity
Species: Homo sapiens
Database: DisGeNET, all sources
UMLS: C1853141
Class: Finding

Score 0.1 to 0.3 (27):
BRAF, CTNNB1, GUCA1A, GUCY2D, MT-ATP6, MT-CO1, MT-CO3, MT-CYB, MT-ND1, MT-ND2, MT-ND4, MT-ND4L, MT-ND5, MT-ND6, NDUFS2, NF2, PDGFB, PRPH2, SMARCB1, TYR, ST3GAL5, MFN2, DNM1L, SUFU, FA2H,
RAX2, RP1L1
